Organism: Homo sapiens
Source: Enrichr library GWAS Catalog 2025
Set type: genes mapped to variants associated with a trait
Resource: https://www.ebi.ac.uk/gwas

Genes (13):
- ASB7 (ankyrin repeat and SOCS box containing 7)
- CABCOCO1 (ciliary associated calcium binding coiled-coil 1)
- FGF13 (fibroblast growth factor 13)
- IL12B (interleukin 12B)
- NPHP4 (nephrocystin 4)
- PRDM15 (PR/SET domain 15)
- PYY (peptide YY)
- SC5D (sterol-C5-desaturase)
- SEZ6L2 (seizure related 6 homolog like 2)
- TMEM106B (transmembrane protein 106B)
- TMEM26 (transmembrane protein 26)
- TSPAN15 (tetraspanin 15)
- ZNF254 (zinc finger protein 254)

Gene set: RESPONSE TO TAXANE TREATMENT (PACLITAXEL)
